microRNA set: RPL9
Species: Homo sapiens
Database: miEAA, NPInter mature

microRNAs (23):
- hsa-miR-125a-3p
- hsa-miR-15b-5p
- hsa-miR-16-1-3p
- hsa-miR-186-3p
- hsa-miR-193b-3p
- hsa-miR-195-3p
- hsa-miR-208a-3p
- hsa-miR-208b-3p
- hsa-miR-21-3p
- hsa-miR-28-3p
- hsa-miR-3139
- hsa-miR-330-3p
- hsa-miR-338-3p
- hsa-miR-34b-3p
- hsa-miR-34c-3p
- hsa-miR-423-5p
- hsa-miR-424-5p
- hsa-miR-497-3p
- hsa-miR-503-3p
- hsa-miR-505-3p
- hsa-miR-615-3p
- hsa-miR-708-3p
- hsa-miR-93-3p
